Organism: Rattus norvegicus
Source: Gene Ontology annotations
Aspect: biological process
Evidence codes: IEA electronic annotation; ISO sequence orthology

Genes annotated directly (3):
- Cst7 (cystatin F): acts upstream of, ISO
- Ctss (cathepsin S): involved in, ISO
- Ythdf1 (YTH N6-methyladenosine RNA binding protein F1): involved in, IEA; ISO

Shown not to apply (1):
- Ptpn22 (protein tyrosine phosphatase, non-receptor type 22): involved in, ISO

Further genes annotated to more specific terms (20):
Ccl19 Ccl21 Ccr7 Cd68 Cd74 Fam3d Fgl2 Hfe Mir155hg Nod1 Nod2 Pycard RT1-DOa RT1-DOb Slc11a1 Tap2 Tapbpl Thbs1 Trem2 Was

GO term: regulation of antigen processing and presentation
Any process that modulates the frequency, rate, or extent of antigen processing and presentation.
Identifier: GO:0002577
Parent terms: is a regulation of immune system process
Regulates: regulates antigen processing and presentation
Child terms with annotated genes: negative regulation of antigen processing and presentation (8); positive regulation of antigen processing and presentation (11); regulation of antigen processing and presentation of peptide or polysaccharide antigen via MHC class II (5); regulation of antigen processing and presentation of peptide antigen (7); regulation of dendritic cell antigen processing and presentation (11); regulation of macrophage antigen processing and presentation (2); regulation of T cell antigen processing and presentation (1)
